# Abnormal Induced Retina Neovascularization MP:0009660

Organism: Mus musculus
Source: Enrichr library MGI Mammalian Phenotype Level 4 2024
Set type: genes associated with a phenotype
Resource: http://www.informatics.jax.org/

Genes (20):
- Dll4 (delta like canonical Notch ligand 4)
- Lif (leukemia inhibitory factor)
- Nos3 (nitric oxide synthase 3, endothelial cell)
- Nrp1 (neuropilin 1)
- Adam9 (ADAM metallopeptidase domain 9)
- Cd82 (CD82 antigen)
- Bmper (BMP-binding endothelial regulator)
- Angptl4 (angiopoietin-like 4)
- Ptgs2 (prostaglandin-endoperoxide synthase 2)
- Optc (opticin)
- Nos2 (nitric oxide synthase 2, inducible)
- Nrarp (Notch-regulated ankyrin repeat protein)
- Mmp7 (matrix metallopeptidase 7)
- Adam15 (ADAM metallopeptidase domain 15)
- Bcl2 (B cell leukemia/lymphoma 2)
- Mmp2 (matrix metallopeptidase 2)
- Itgb3 (integrin beta 3)
- Mmp9 (matrix metallopeptidase 9)
- F3 (coagulation factor III, tissue factor)
- Vstm4 (V-set and transmembrane domain containing 4)
